Organism: Homo sapiens
Source: Gene Ontology annotations
Aspect: biological process
Evidence codes: IDA direct assay; IEA electronic annotation

Genes annotated directly (2):
- GRIA1 (glutamate ionotropic receptor AMPA type subunit 1): involved in, IEA
- IMPA2 (inositol monophosphatase 2): involved in, IDA PMID:15504365

Further genes annotated to more specific terms (6):
- ADCY7 (adenylate cyclase 7)
- CALR (calreticulin)
- CDH1 (cadherin 1)
- CDKN1B (cyclin dependent kinase inhibitor 1B)
- SLC13A2 (solute carrier family 13 member 2)
- SLC13A5 (solute carrier family 13 member 5)

GO term: response to lithium ion
Any process that results in a change in state or activity of a cell or an organism (in terms of movement, secretion, enzyme production, gene expression, etc.) as a result of a lithium (Li+) ion stimulus.
Identifier: GO:0010226
Parent terms: is a response to metal ion
Child terms with annotated genes: cellular response to lithium ion (6)
